Transcription factor: Bhlhe40 (basic helix-loop-helix family, member e40)
Species: Mus musculus
Database: TFLink, small-scale evidence

Targets (1):
- Il2ra (interleukin 2 receptor, alpha chain): chromatin immunoprecipitation assay, inferred by curator [GTRD, TRRUST]; PMID 21057086, 29087512, 27924024
